positive regulation of lipophagy
Homo sapiens, miEAA, miRPathDB GO Biological process mature

microRNAs (3):
hsa-miR-106b-5p, hsa-miR-145-5p, hsa-miR-17-5p
